Organism: Homo sapiens
Source: miEAA, miRWalk GO mature

microRNAs (5):
hsa-miR-125b-5p, hsa-miR-769-5p, hsa-miR-26b-5p, hsa-miR-1260b, hsa-miR-26a-5p

microRNA set: GO0006701 progesterone biosynthetic process
